Organism: Homo sapiens
Source: Harmonizome dataset CTD Gene-Chemical Interactions
Set type: chemical
Association: gene-chemical associations by manual literature curation
Measurement: association by literature curation

Genes (81):
- NFE2L2 (NFE2 like bZIP transcription factor 2)
- IRF3 (interferon regulatory factor 3)
- SOD2 (superoxide dismutase 2)
- HCN2 (hyperpolarization activated cyclic nucleotide gated potassium and sodium channel 2)
- IGHG1 (immunoglobulin heavy constant gamma 1 (G1m marker))
- CASP3 (caspase 3)
- JAK2 (Janus kinase 2)
- SCN8A (sodium voltage-gated channel alpha subunit 8)
- NFKB1 (nuclear factor kappa B subunit 1)
- PTGS2 (prostaglandin-endoperoxide synthase 2)
- CCL2 (C-C motif chemokine ligand 2)
- IL10 (interleukin 10)
- SELE (selectin E)
- ALOX5 (arachidonate 5-lipoxygenase)
- FOS (Fos proto-oncogene, AP-1 transcription factor subunit)
- SPP1 (secreted phosphoprotein 1)
- LEP (leptin)
- PTGS1 (prostaglandin-endoperoxide synthase 1)
- TFAM (transcription factor A, mitochondrial)
- TLR4 (toll like receptor 4)
- IFNG (interferon gamma)
- MAPK8 (mitogen-activated protein kinase 8)
- STAT1 (signal transducer and activator of transcription 1)
- IL1B (interleukin 1 beta)
- TNF (tumor necrosis factor)
- ATF2 (activating transcription factor 2)
- AKT1 (AKT serine/threonine kinase 1)
- CCL3 (C-C motif chemokine ligand 3)
- TRPV1 (transient receptor potential cation channel subfamily V member 1)
- HMOX1 (heme oxygenase 1)
- CXCL2 (C-X-C motif chemokine ligand 2)
- VCAM1 (vascular cell adhesion molecule 1)
- IKBKB (inhibitor of nuclear factor kappa B kinase subunit beta)
- CHUK (component of inhibitor of nuclear factor kappa B kinase complex)
- SIRT1 (sirtuin 1)
- NFKBIA (NFKB inhibitor alpha)
- MAPK1 (mitogen-activated protein kinase 1)
- PRKN (parkin RBR E3 ubiquitin protein ligase)
- MAPK9 (mitogen-activated protein kinase 9)
- KEAP1 (kelch like ECH associated protein 1)
- MAPK14 (mitogen-activated protein kinase 14)
- VEGFA (vascular endothelial growth factor A)
- ELK1 (ETS transcription factor ELK1)
- TICAM1 (TIR domain containing adaptor molecule 1)
- CCL5 (C-C motif chemokine ligand 5)
- ICAM1 (intercellular adhesion molecule 1)
- COMT (catechol-O-methyltransferase)
- F3 (coagulation factor III, tissue factor)
- STAT3 (signal transducer and activator of transcription 3)
- RELA (RELA proto-oncogene, NF-kB subunit)
- IL6 (interleukin 6)
- BID (BH3 interacting domain death agonist)
- PPARG (peroxisome proliferator activated receptor gamma)
- FLT1 (fms related receptor tyrosine kinase 1)
- TH (tyrosine hydroxylase)
- CYBB (cytochrome b-245 beta chain)
- MYD88 (MYD88 innate immune signal transduction adaptor)
- MMP9 (matrix metallopeptidase 9)
- NOS2 (nitric oxide synthase 2)
- SCARB1 (scavenger receptor class B member 1)
- IL12B (interleukin 12B)
- JUN (Jun proto-oncogene, AP-1 transcription factor subunit)
- PTGES2 (prostaglandin E synthase 2)
- TIRAP (TIR domain containing adaptor protein)
- IL1A (interleukin 1 alpha)
- CXCL1 (C-X-C motif chemokine ligand 1)
- NCF1 (neutrophil cytosolic factor 1)
- NFKBIB (NFKB inhibitor beta)
- HMGB1 (high mobility group box 1)
- ENPP1 (ectonucleotide pyrophosphatase/phosphodiesterase 1)
- IFNB1 (interferon beta 1)
- CXCL3 (C-X-C motif chemokine ligand 3)
- CXCL8 (C-X-C motif chemokine ligand 8)
- MAPK3 (mitogen-activated protein kinase 3)
- SFTPA1 (surfactant protein A1)
- MAP3K7 (mitogen-activated protein kinase kinase kinase 7)
- EIF2AK2 (eukaryotic translation initiation factor 2 alpha kinase 2)
- MPO (myeloperoxidase)
- CLIC4 (CLIC family member 4)
- SLC9A1 (solute carrier family 9 member A1)
- CXCL10 (C-X-C motif chemokine ligand 10)

Gene set: lipopolysaccharide, Escherichia coli 0111 B4
A lipopolysaccharide that is produced by E. coli strain 0111 B4. (Chemical Entities of Biological Interest Ontology, CHEBI_83990)
Link: http://ctdbase.org/detail.go?type=chem&acc=C440499
